GO term: signaling
Species: Xenopus tropicalis
Database: Gene Ontology annotations
Description: The entirety of a process in which information is transmitted within a biological system. This process begins with an active signal and ends when a cellular response has been triggered.
Identifier: GO:0023052
Synonyms: biological signaling; signaling process; signalling
Parent terms: is a regulation of biological process
Child terms with annotated genes: signal transduction (3482); cell-cell signaling (277)
Aspect: biological process
Further genes annotated only to more specific terms: 3646
Evidence codes: IBA biological aspect of ancestor; IEA electronic annotation

Genes annotated directly (2):
- appl2 (adaptor protein, phosphotyrosine interacting with PH domain and leucine zipper 2): involved in, IBA
- appl1 (adaptor protein, phosphotyrosine interacting with PH domain and leucine zipper 1): involved in, IBA

Genes annotated directly: acts upstream of or within, IEA (37):
- grm4 (glutamate receptor metabotropic 4)
- nos1 (nitric oxide synthase 1)
- grm8 (glutamate receptor, metabotropic 8)
- camk2a (calcium/calmodulin dependent protein kinase (CaM kinase) II alpha)
- cacna1s (calcium channel, voltage-dependent, L type, alpha 1S subunit)
- XB996286 (provisional ortholog of neuropeptide Y receptor Y4)
- cnr1 (cannabinoid receptor 1 (brain))
- XB994602 (provisional ortholog of prolactin releasing hormone receptor)
- prlhr (prolactin releasing hormone receptor)
- fshb (follicle stimulating hormone subunit beta)
- rab11fip1 (RAB11 family interacting protein 1 (class I))
- cnr2 (cannabinoid receptor 2)
- sned1 (sushi, nidogen and EGF-like domains 1)
- grm8l (glutamate receptor, metabotropic 8 like)
- npy2rl (neuropeptide Y receptor Y2 like)
- muc4 (mucin 4, cell surface associated)
- mlnr (motilin receptor)
- cpn1 (carboxypeptidase N subunit 1)
- cpe (carboxypeptidase E)
- grm7 (glutamate receptor, metabotropic 7)
- ghsr (growth hormone secretagogue receptor)
- dlgap2 (discs, large homolog-associated protein 2)
- acvr2b (activin A receptor type 2B)
- LOC100489992 (probable G-protein coupled receptor 83)
- dlgap1 (discs, large homolog-associated protein 1)
- XB982628 (provisional ortholog of prolactin releasing hormone receptor)
- npy4r (neuropeptide Y receptor Y4)
- acvr2a (activin A receptor type 2A)
- cacna1c (calcium channel, voltage-dependent, L type, alpha 1C subunit)
- dlgap5 (discs large homolog associated protein 5)
- dlgap4 (discs, large homolog-associated protein 4)
- dlgap3 (discs, large homolog-associated protein 3)
- LOC108648264 (growth hormone secretagogue receptor type 1)
- rab11fip2 (RAB11 family interacting protein 2 (class I))
- npy1r (neuropeptide Y receptor Y1)
- npy5r (neuropeptide Y receptor Y5)
- crb1 (crumbs 1, cell polarity complex component)
